Organism: Danio rerio
Source: Alliance of Genome Resources disease annotations
Evidence codes: IEA electronic annotation

Associated genes (3):
- ppiaa (peptidylprolyl isomerase Aa (cyclophilin A)): marker via orthology, IEA based on PPIA (Hsa)
- ppiab (peptidylprolyl isomerase Ab (cyclophilin A)): marker via orthology, IEA based on PPIA (Hsa)
- ppifa (peptidylprolyl isomerase Fa): marker via orthology, IEA based on PPIA (Hsa)

Disease: Bell's palsy
A facial paralysis resulting from dysfunction in the cranial nerve VII (facial nerve).
Identifier: DOID:12506
Synonyms: acute idiopathic facial neuropathy; acute inflammatory facial neuropathy; Bell's (facial) palsy; Bell's Palsies; Bell palsies; Bell palsy
Parent terms: is a facial paralysis; is a syndrome; is a Herpesviridae Infections
